Ki20227
Homo sapiens, KEA3, KinomeScan library

Content: kinases bound by a drug in KINOMEscan assays

Kinases bound (6):
PGFRA, KIT, CSF1R, MP2K5, PGFRB, EPHB6
